Organism: Rattus norvegicus
Source: Rat Genome Database Pathway Ontology annotations
Evidence codes: ISO sequence orthology

Genes annotated directly: ISO from SMPDB (37):
Ada, Adcy10, Adsl, Adss2, Ak1, Ampd1, Aprt, Atad1, Atic, Dguok, Entpd5, Entpd8, Gart, Gda, Gmpr, Gmps, Gucy1a2, Gucy1b1, Guk1, Hprt1, Impdh1, Itpa, Nme6, Nt5c2, Nudt2,
Nudt5, Paics, Pde10a, Pde4d, Pfas, Pnp, Ppat, Prps1l1, Rrm1, Rrm2, Txn1, Xdh

Pathway: xanthinuria type II pathway
Xanthinuria is a rare genetic disorder due to alterations in the purine metabolic pathway causing accumulation of xanthine and resulting in a range of symptoms.  Of the two types of clinically related disorders, type II is caused by genetic defects in the xanthine dehydrogenase and aldehyde dehydrogenase enzymes.
Identifier: PW:0001592
Synonyms: xanthinuria disease pathway, type II
Parent terms: is a xanthinuria pathway
